Organism: Homo sapiens
Source: ChEA3 tissue library, brain
Content: genes co-expressed with the factor in samples of this tissue

Co-expressed genes (300):
SRRM2, TTYH3, EEF2, PTPRS, TRIM28, PRRC2A, AGRN, LLGL1, PLXNA1, VANGL2, ILF3, CACNA1H, FASN, TNRC18, RAI1, PLXNB2, EFNA2, KDM6B, PLCG1, ATXN2L, ARHGAP33, GOLGA2P7, LENG8, DCHS1, CELSR3,
SF3A2, MAZ, PRRC2B, ZMIZ1, DPYSL5, BAG6, SEMA6C, CDH24, MAGED4, FSCN1, PRKCSH, IGLON5, GPC2, FBN3, SF1, POLR2A, KHSRP, B4GALNT4, DMPK, STRN4, DDX17, ADAMTS7, MAGED4B, UBA1, WASH5P,
RAVER1, SBK1, NES, LMNB2, NOTCH1, DBN1, SCRIB, FADS2, HNRNPUL1, NDOR1, H1-0, NOTCH3, CNOT12, PBX2, PLPPR3, APC2, ZBTB12, DPYSL3, WDR6, SREBF2, SELENON, SLC34A3, HNRNPL, MEGF6, NLGN2,
CELF3, U2AF2, LTBP4, BAHCC1, TUBB2B, SRCAP, CPSF1, CNTFR, CHERP, SLC25A29, TMEM259, ANO8, PLXNA3, CROCC, GANAB, TSSK5P, AFDN, GPSM1, PRR12, CRB2, NUMA1, CELSR2, LDB1, CARM1, DDR1,
GIGYF1, CYTH2, ADAMTS10, MYO9B, INTS1, TMEM132A, CACNG4, CCNL2, KIF21B, PLXNB1, MARCKSL1, MATCAP1, KDM5C, CHD4, SMARCA4, RP11-206L10.2, AKT1, CPXM1, H1-10, PTPRF, TUBB3, MAST2, HCFC1, DCAF15, SLC9A3,
ROBO3, SYNGAP1, RNF44, AKAP8L, C1QL4, DDX39B, PKD1P1, CHD3, KMT2D, CCAR2, ACIN1, TUBB, OBSCN, AC138035.3, SPPL2B, FBRS, CIC, PLEKHG2, OBSL1, GRAMD1A, SCRT2, GMIP, FBXL19, LAMA5, NKX1-1,
SYMPK, IGSF3, GTF2I, FUS, SFPQ, CIZ1, ABL1, MTA2, MICAL1, ZNF512B, ATN1, SLC35E2B, SEMA3F, INPPL1, SEC16A, EIF4G1, GRIN2D, EIF4G2, LRCH4, BCL9L, MED12, KIF26A, PCBP4, MTCL2, KLHL17,
CAMSAP3, ADCY6, CSNK1E, AL034550.1, PTBP1, RP11-958N24.1, TAF1C, ARFGAP1, MMP15, SEPTIN9, HNRNPK, PKN1, SRC, SNRNP70, NSD2, TCF3, ZSWIM8, ZNF664, KDM4B, CD276, YBX1, FLNA, LRP5, DVL3, DLG5,
EWSR1, PTOV1, CCDC78, SBF1, NYNRIN, MGRN1, CRMP1, TSC2, PCNX3, IFT140, KIRREL1, MN1, TBC1D16, DPYSL4, MCL1, MAB21L2, POM121, MAP6, NCOR2, CICP14, NEO1, NCKAP5L, HDAC7, DISP3, HNRNPUL2-BSCL2,
TRRAP, ARID1A, ANAPC2, CUL7, PTK7, HNRNPA3, COL2A1, EVL, MIDN, PPP1R18, IGFBP2, GALNT2, LHX1, SCARF2, KMT2B, PXDN, ZNF316, FAM171A2, FOXP4, CHTF18, ZFTA, SLC75A1, HDGF, FAM193B, ZNF865,
FIGNL2, STX16-NPEPL1, HDAC10, ARVCF, ZSWIM4, RGMB, PRR36, ERF, CDHR5, NDST1, SMARCB1, RP11-1212A22.1, UBR4, SLC39A7, TSPAN11, SEC61A1, RERE, L1CAM, NT5DC2, GNB2, TMEM94, NONO, CTNND1, SDC3, RHOT2,
ACTG1, PPAN-P2RY11, ACAP3, SCAF1, WIZ, ISYNA1, ZMIZ2, GPC1, ERBB2, ADGRG1, EEF1G, WASH2P, PTMS, GTPBP1, FZR1, HNRNPU, MTA1, WDR86, EXOC7, ANKRD13B, LASP1, MEIS3, CYP2D8P, DAG1, NUP210

Transcription factor: DOT1L (DOT1 like histone lysine methyltransferase)
